Experiment (factor, cell type, genome): FOSL1 C2C12 MM9
Species: Mus musculus (genes given as human orthologs)
Database: ChEA3, ENCODE ChIP-seq library
Content: genes bound by the factor in one ENCODE ChIP-seq experiment

Putative targets (223):
A4GALT, ABCA12, ABCB8, ACSL1, ADAMTSL4, ANGPT1, ANGPTL4, ANKMY1, ANKRD1, ANKRD55, ANXA8, AOX1, AP2A2, ARF1, ARHGAP17, ARHGEF10L, ASAP1, ASB5, ATAD2, ATG9B, ATP6V0E2, ATXN1, BAALC, BACH1, BBS12,
BLNK, BLOC1S1, CALCOCO1, CBX2, CCN4, CD151, CD63, CELA1, CFLAR, CIC, CIRBP, CLCF1, CLK2, CLK4, CLRN1, CLTC, CNTD1, COA3, COL1A2, CORO6, CREB5, CRK, CTNNAL1, CTTNBP2NL, DAGLA,
DAPK3, DBT, DENND1B, DIPK1A, DMPK, DNM3OS, ECD, EIF4E, ELF4, EMP1, EMP3, ENAH, ENTHD1, ERLIN2, ESD, EVI2A, EVI2B, F2R, FADS3, FAM107B, FAM13B, FANCG, FBLIM1, FHOD1, FMNL3,
FRAT2, GARIN1B, GJB4, GLT8D2, GPR149, GPR35, GRAMD4, GSTO1, GTF2A1, GTSF1, GUCY2GP, H2AC4, H2AC8, H2BC7, H2BC8, H4C16, HABP2, HACD4, HRCT1, IFI44L, IFRD1, IGFBP6, IL1R1, ITGB2, ITGB7,
ITPRIP, KANSL2, KCNN4, KIF13B, KLK9, KRT13, KRT19, KRT8, KRT80, KRT86, KRTAP1-4, KRTAP1-5, LAMC1, LDB3, LGALS1, LGALS2, LGALS3, LGR5, LIMS1, LMNA, LMTK1, LPXN, MAP2K3, MAP3K2, MAST2,
METTL21A, MFN2, MFSD11, MICALL1, MIR129-1, MIR139, MIR30A, MIR486-1, MKS1, MPP4, MRGPRE, MTMR11, MUSTN1, MYLK, NDRG1, NEAT1, NGF, NME1, NPRL3, NR1D1, NT5DC3, OLR1, OMD, OTOS, P2RX6,
PIK3IP1, PLA2G2E, PLEK2, PLIN2, PPP1R15B, PRLR, PRPF39, PRSS22, PVR, RANGAP1, RBM25, REEP5, RFTN2, RIPK4, RTN4, RUFY1, RUNX1, S100A10, SACS, SCX, SEH1L, SERPINB8, SERTAD4, SH3BP4, SH3PXD2B,
SLC25A24, SLC25A37, SLC26A2, SLC35E4, SLC36A2, SLC7A1, SLC9A5, SMIM3, SNORA2B, SNORA33, SPAG9, SPECC1, SPINK13, SPIRE2, SPRR1A, SQLE, SRSF2, STK40, TBCE, TET3, TFIP11, TLR4, TMCC3, TMEM11, TMEM160,
TMEM200A, TMPRSS11F, TNFAIP3, TNFRSF12A, TPM2, TRAF3IP2, TRIB1, TSPAN5, TSPO, TTC39A, TUBA1B, TUBA1C, TUBB3, TXLNB, UBA3, UBE2F, UPP1, USP43, VDR, WDR36, WSB1, ZFHX3, ZFP91
